Organism: Homo sapiens
Source: ChEA3 tissue library, hematopoietic
Content: genes co-expressed with the factor in samples of this tissue

Co-expressed genes (300):
SOX30, RP11-810P12.1, RP11-554D14.3, RP11-344N17.6, PRR25, GPR142, RP11-831H9.11, MARK2P12, RP1-101G11.2, RP11-819M15.1, SLC37A4, HMGN2P26, RP11-146P2.1, BCAS2P2, METTL15P3, SGO1P2, NDUFA5P9, RP11-350E12.5, RP11-15K19.2, TAS2R3, RP3-391O22.1, RPS29P2, RHO, WDR3, RP11-753B7.2,
MALRD1, OR2A7, ADAM1A, CKLF-CMTM1, SOCS7, BP-21264C1.1, KRTAP6-3, PSMA6P4, IFNL3P1, GTPBP2, RNASEL, AC145212.2, SPECC1L, RP11-281J9.1, TEKT5, MED28P1, CHST10, HYCC1, RP11-368M16.6, AVPI1, CD40, RP11-432M8.18, LRRC20, HMGB3P22, ZNF778,
CHRFAM7A, RP11-817O13.1, RP11-478B11.2, ZNF559, RP11-355K23B.1, ARIH2P1, GORAB, CMTM1, FIZ1, EXO1, AC093166.1, ERCC6, C6, BNIP3P38, RP1-241P17.7, LARS1, VPS26A, EIF5AP4, R3HDM1, AC097721.1, AC027612.1, FEM1B, RP11-556O9.4, CFAP46, SUB1P3,
PLEKHA8, PIGG, COX6A1P3, RPL32P1, GJB5, KMT5AP1, SLC25A6P3, PABIR1, IQCB2P, TXNRD3, TMEM198B, MMP27, CLDN7, FAF1, PPP3R2, VPS35, MTCO1P3, RP11-589F5.4, RP11-574F21.3, HAUS6P1, ROPN1, RP11-267M23.6, ZNF887P, CHRDL1, CCT7P1,
NHLRC1, PPIAP10, CCT7, C1GALT1C1, GSTA9P, RP11-85L21.5, AMT, ATXN10, MTCO1P12, JPT1, LRPPRC, HNRNPA1P70, CSTF3, NUP155, RNF20, AC079807.1, IDH3B, NPM1P31, POLR2C, CLEC3B, RP11-316K19.3, ATP5F1A, EGLN3, RP11-208G20.2, IL10RB,
PSPHP1, AADACL3, PLEKHG4, UBR3, RPL23AP83, NRBP1, DERA, NMT2, ZNF25, SEPTIN7P8, MMP20, TXLNB, ARMCX5, TMED11P, RP11-163E9.1, AC112497.1, MRPL27, AC107982.4, AKR7A3, TAS2R5, CTD-2515H24.1, RP5-837I24.5, MFSD1P1, HNRNPA1P66, GIMAP2,
RPL23AP93, AC018804.6, C1orf105, CDO1, MAPDA, CTD-2325K12.1, SUMO1P4, RP11-241F15.1, ZNF615, RPL7P55, RAD1, MTCO1P28, RP11-555H23.1, RP11-496H15.2, DHDH, PTGES3P3, CHRDL2, CTB-147C22.3, AC005017.2, COMMD8, THOC3, AC007229.3, RAB9A, ZNF233, DOK1,
RP11-302F12.1, TUSC1, NLE1, B9D1, ABR, KHK, PMPCB, CHD1L, RP11-274M17.2, MCFD2, RP11-341N2.5, GPR161, RP11-632C17__A.1, EEF2KMT, GPR52, RP11-436J20.1, SMS, PSMA4, RP11-372E1.1, HNRNPA1P58, IGHVIII-44, HAUS1P1, HAUS1P2, METAP1, IFRD2,
RP11-846F4.10, ARL17A, SOD1, ZNF146, MEX3D, EMC3-AS1, BTBD18, RP11-134K13.2, JAK1, RP11-804F13.2, NPM1P30, GPC6, RP11-269G24.8, C14orf119, KCTD10, LRRC42, HEBP1, ADGRG6, SPRN, PHB1P3, TRIM68, CASP3, EIF4A2P1, RPL23AP15, RP11-501C14.9,
ZNF154, RP11-465N4.2, RP1-69E11.3, ANKRD20A17P, ST13P3, ZNF496, IGHVIII-38-1, SFT2D1, TUT7, RP11-2G17.1, TRAP1, SNRPB2, IL7, RPS15AP10, NUTF2P6, SH3BP4, TVP23BP1, PPP1R2B, SLC11A2, AC024082.4, CEP57L1, TXNL1, PTGES3, EIF2AK2, FKBP4,
POF1B, TRAPPC6B, C17orf58, MICOS10P3, RPS29P20, RP5-1009N12.1, TTLL4, XRCC5, HPS6, MTCO3P9, OSTCP8, ZNF32, PIGF, RP11-108M9.5, VPS35P1, VN1R8P, S100A7A, NRTN, CTA-215D11.4, NYAP1, ZNF585A, PLPP4, AC092651.1, SLC35A4, ITPA,
STOX1, TAF6, DDX47, NSUN2, ACBD3, PEX3, ZNF446, PAICS, RAP1AP, HSPB1P1, SH3BGRL2, RPS26P31, HNRNPF, RP11-475I24.9, WDSUB1, NPM1, MRPL35, RP11-62E14.2, RP11-312J18.5, ASNSD1, VIL1, NPPB, RP11-197P3.1, RP11-6C10.1, RPL35P2

Transcription factor: THAP10 (THAP domain containing 10)
